Endothelial cell, Blood vessel, Tumor vessels
Homo sapiens, CellMarker 2.0

Cell Ontology: CL:0000115
Papers: SM23α + vascular mural cells are essential for vessel stability in tumors and undergo phenotype transition regulated by Notch signaling. Journal of experimental & clinical cancer research : CR 2020 (PMID 32616053)
Tissue: Blood vessel
Condition: Tumor vessels

Marker genes (1):
- PECAM1 (platelet and endothelial cell adhesion molecule 1): reported as CD31; experiment (PMID 32616053)
